GO term: regulation of plasma membrane sterol distribution
Species: Rattus norvegicus
Database: Gene Ontology annotations
Description: Any process that modulates the proportions or spatial arrangement of sterols in the plasma membrane.
Identifier: GO:0097036
Parent terms: is a plasma membrane organization; is a regulation of membrane lipid distribution
Aspect: biological process
Evidence codes: IEA electronic annotation

Genes annotated directly (1):
- Arv1 (ARV1 fatty acid homeostasis modulator): involved in, IEA
